Organism: Homo sapiens
Source: Enrichr library PanglaoDB Augmented 2021
Set type: marker genes of a cell type
Resource: https://panglaodb.se/

Genes (108):
AGRN, AHCY, AP1M2, ARHGEF16, BAIAP2L1, BATF3, C19orf48P, CBX2, CCDC86, CCT3, CDC20, CDCA5, DHCR7, DIO3, DKKL1, DNAAF5, DSG2, DUSP9, EIF3B, EIF5A, EPHA2, EPHB4, FASN, FGFR4, FKBP4,
GIPC1, GRB7, H19, HDGF, HMGB3, HNRNPAB, HOXC13, HSD11B2, IPO4, KDELR1, KREMEN2, KRT18, KRT19, KRT23, KRT8, LAMA5, LAS1L, LDOC1, LMNB2, LRP5, LRRC42, LRRC59, MAPK15, MBNL3, MMP15,
MRPL12, MRPS2, NHSL3, NME2, NOC2L, NPM3, NR2F6, PACSIN3, PAK4, PDIA4, PES1, PHB1, PHLDA2, PKP3, POLD2, PPP1R14B, PRDX4, PRMT5, PRSS8, PSMD3, PTBP1, PYCR1, RAC3, RCC1, RECQL4,
REEP6, RHOV, RIPK4, RPL8, SACK1H, SAPCD2, SCT, SDC1, SHMT2, SIX5, SLC1A5, SLC25A1, SLC25A10, SLC39A1, SLC52A2, SP6, SSRP1, TEAD2, TEAD3, TEAD4, TFRC, TK1, TLCD1, TMEM52, TMEM54,
TNFRSF12A, TRAF4, TRAP1, TRIM28, TTLL12, TUBA1C, TUBG1, WDR5

Set: Undefined Placental Cells
